# TFE3 (transcription factor binding to IGHM enhancer 3)

Organism: Homo sapiens
Source: ChEA3 tissue library, upper GI
Content: genes co-expressed with the factor in samples of this tissue

Co-expressed genes (300):
HLF, HSPB8, SKI, GSN, MICAL2, PYGB, CACNA1H, TNS1, EHBP1L1, LRP10, LONRF1, COL8A2, FLNA, TLN1, ZNF106, GPX3, HSPG2, CCDC69, TMEM252, SPSB1, FLNC, JPH2, GALNT15, PIEZO1, ITGA7,
RP11-545A16.3, KIF1C, FKBP5, MYO1C, DUSP3, MYH11, NACC2, MAOA, ACTN1, PKD1, MYZAP, SFRP5, DAAM2, RP11-47G11.2, SYNPO2, CNN1, RP11-958N24.1, TNXB, PLEKHF1, SOD3, ITGA5, ACTN4, CAVIN1, HCRTR1, RP11-730A19.9,
CRIM1, RP11-114M1.3, SORBS1, HSPB7, MAFK, PALLD, WDR1, CCN5, ATP5PBP5, PRELP, KBTBD4, IGSF9B, CBX7, AHNAK, PPP1CB, RP11-41L14.1, NIBAN1, ILRUN, SVIL, PBXIP1, ADCY5, ESYT2, SAMHD1, CSRP1, PRUNE2,
DGKG, AP2A1, AC013264.1, SFXN3, TACC1, GAS6, SUN2, ANTXR2, ARHGEF17, TMEM129, NFE2L1, PTGS1, DCTN1, ITGB5, FKBP8, CTD-2010I16.1, FBXW5, PLIN4, DLG5, IRAG1, ABCC1, MYOC, TENT5B, FBXO32, KLHL38,
NRP2, AMOTL2, CNOT12, LAMB2, CNTNAP3P2, PGM5, MFN2, NR1H2, ZXDC, ADARB1, COL4A6, MEIS3P2, DAPK3, DLST, LPP, SSR4P1, FLII, CHRDL1, NTN1, FGL2, GPD1L, TNIP2, VASP, KCNMA1, SORT1,
C3orf36, TMEM47, ZHX3, RP11-514P8.6, BCL7B, ATOSB, CDC42BPB, SNX9, TRAK2, CORO1C, C3, PIP5K1C, SPINT1, PITRM1, GXYLT1P3, AHNAK2, PFKFB3, TRAF3, VWF, SERPINA3, RNPEPL1, AOC3, BMP8A, TEKTIP1, TXNRD1,
DAG1, ATP8A2P2, AGL, ALDH1B1, APP, RAPGEF1, ITGB3, LTBP1, AQP1, LACC1, TPM2, KLF9, GLUL, ZFAND3, PLCG1, ATP10A, NT5DC3, RP11-438L7.3, LRP1, ATP1A2, VTI1B, FYCO1, PDK4, HAPLN2, POPDC1,
PPP1R12C, CEP170B, MAMDC2, INPP5A, CC2D1B, CCDC71, ACO2, CTNNA1, ZBTB47, DMPK, SPA17P1, MTOR, SMTN, SMARCD2, ARRDC2, CH507-236L23.2, CH507-338C24.2, TNFAIP1, GABRA5, AOX1, EOGT, MAPKAPK2, RP11-15E1.6, EEF2, TAPBP,
PACSIN2, FP325317.1, TAGLN, OXCT2P1, SPEG, MAP7D1, TINAGL1, DYNC1H1, HSPB3, GPR150, ZFYVE9, STAB1, RPL7L1P9, ARHGAP30, NFKB1, KCNQ4, LCN6, TMBIM1, AP2B1, HIRA, CPT1A, RHOB, NKD1, PSAP, TRIM47,
MAN2B1, CST5, AMOTL1, DOCK11, USP32, SBNO2, IGF2R, STAT3, PLN, KDM5C, MAP4, GBF1, SYDE2, SLC20A2, ESRRA, STK40, HMCN1, FBXO30, DES, PTPRS, RAB3D, TGIF2P1, AMBRA1, ZNF768, NCS1,
ECPAS, FAM168B, SH3D19, TLR4, OSMR, CALCOCO1, IGLV5-52, MFGE8, PSTPIP2, TRIM8, FNBP1, ERRFI1, DTNA, RP11-266L9.6, EPAS1, PTPN23, KLHL21, PTTG1IP, MED13L, HLA-E, RP5-874C20.7, PPP1R12B, HNRNPUL2-BSCL2, RP5-979D14.1, ITPR1,
C4A, MBNL1, C7, USP35, GUCD1, PLEKHM1, KANK2, CACNA1C, SERINC3, PCDHGA12, CEBPB, NTN4, RETSAT, UBE3C, LTBP2, VCL, ARHGEF11, UBR4, NDST2, SLC27A4, MID1IP1, ACADVL, STAT6, PIK3R1, IRS2
